Set: HIF1AN
Species: Homo sapiens
Database: Enrichr library BioPlex 2017
Set type: proteins that physically interact with the named protein or belong to its complex
Resource: http://bioplex.hms.harvard.edu/

Genes (51):
USP24, TXLNG, ASB4, ANKDD1A, ASB8, ASB7, RPRD2, TNKS2, ZFP36L2, OTUD7B, ANKRD55, PIP4K2B, NOTCH3, OSBPL3, TXLNA, ASB16, ASB6, ANK2, ASB9, ASB3, ANK3, RIPK4, MAP3K21, PIP4K2C, FBF1,
RNASEL, UBE3A, EIF4ENIF1, OTUB1, ANKFY1, APBA3, ANKRD27, AFDN, NFKBIA, TNKS, HECTD1, WDCP, ANKS1A, ANKRD49, TBK1, ASB10, YJU2, FYCO1, ANKRD52, OSBPL1A, REL, ANKRD44, NFKBIB, NFKB2, CASKIN1,
GMDS
